Organism: Drosophila melanogaster
Source: Gene Ontology annotations
Aspect: biological process
Evidence codes: IBA biological aspect of ancestor

Genes annotated directly (1):
- usp (ultraspiracle): involved in, IBA

GO term: retinoic acid receptor signaling pathway
A nuclear receptor-mediated signaling pathway initiated by a retinoic acid binding to an intracellular receptor of the nuclear receptor protein family, and ending with regulation of a downstream cellular process, e.g. transcription.
Identifier: GO:0048384
Synonyms: nuclear receptor-mediated retinoic acid signaling pathway; RAR signaling pathway; retinoic acid receptor signalling pathway
Parent terms: is a hormone-mediated signaling pathway; is a nuclear receptor-mediated signaling pathway
